Organism: Mus musculus
Source: Alliance of Genome Resources curated wild-type expression
Aspect: anatomical structure

Genes expressed here (18):
- Myl2 (myosin, light polypeptide 2, regulatory, cardiac, slow): (TS17, RNA in situ) PMID:10864469
- Ufd1 (ubiquitin recognition factor in ER-associated degradation 1): (TS17, RNA in situ) PMID:10024240
- Itga4 (integrin alpha 4): (TS18, RNA in situ) PMID:8522070
- Hand2 (heart and neural crest derivatives expressed 2): (TS12, RNA in situ) PMID:9171826
- Plxna2 (plexin A2): (TS17, RNA in situ) PMID:11688557
- Snai1 (snail family zinc finger 1): (TS15, immunohistochemistry) PMID:25575930
- Ca2 (carbonic anhydrase 2): (TS17, immunohistochemistry) PMID:9084825
- Pecam1 (platelet/endothelial cell adhesion molecule 1): (TS16, immunohistochemistry) PMID:8937744
- Nppa (natriuretic peptide type A): (TS15, RNA in situ) PMID:10882515
- Hspg2 (perlecan (heparan sulfate proteoglycan 2)): (TS17, immunohistochemistry) PMID:12142349
- Tgfb2 (transforming growth factor, beta 2): (TS15, immunohistochemistry) PMID:25575930
- Sema3c (sema domain, immunoglobulin domain (Ig), short basic domain, secreted, (semaphorin) 3C): (TS17, RNA in situ) PMID:11688556
- Hand1 (heart and neural crest derivatives expressed 1): (TS15, RNA in situ) PMID:9171826; (TS12, RNA in situ) PMID:9171826
- Fbln1 (fibulin 1): (TS15, immunohistochemistry) PMID:25575930; (TS17, immunohistochemistry) PMID:25575930
- Pitx2 (paired-like homeodomain transcription factor 2): (TS17, immunohistochemistry) PMID:12074552; (TS15, immunohistochemistry) PMID:12074552
- Sema6d (sema domain, transmembrane domain (TM), and cytoplasmic domain, (semaphorin) 6D): (TS17, RNA in situ) PMID:14977921
- Acta2 (actin alpha 2, smooth muscle, aorta): (TS15, immunohistochemistry) PMID:25575930
- Cdh5 (cadherin 5): (TS15, immunohistochemistry) PMID:25575930

Further genes annotated to more specific terms (6):
- Gata4 (GATA binding protein 4)
- Cripto (cripto, EGF-CFC family member)
- Tmsb4x (thymosin, beta 4, X chromosome)
- Aplnr (apelin receptor)
- Smpx (small muscle protein, X-linked)
- Fn1 (fibronectin 1)

Structure: bulbus cordis rostral half
Identifier: EMAPA:16338
Parent terms: part of bulbus cordis; part of outflow tract
Child terms with annotated genes: bulbus cordis rostral half endocardial tube (1); bulbus cordis rostral half cardiac muscle (4); bulbus cordis rostral half endocardial lining (4)
